Organism: Homo sapiens
Source: Enrichr library Rare Diseases AutoRIF Gene Lists
Set type: genes associated with a disease
Resource: https://amp.pharm.mssm.edu/geneshot/

Genes (25):
- AGA (aspartylglucosaminidase)
- BAP1 (BRCA1 associated deubiquitinase 1)
- BLM (BLM RecQ like helicase)
- BORA (BORA aurora kinase A activator)
- C2 (complement C2)
- CD4 (CD4 molecule)
- CPM (carboxypeptidase M)
- CPO (carboxypeptidase O)
- CYP2E1 (cytochrome P450 family 2 subfamily E member 1)
- EDAR (ectodysplasin A receptor)
- EFS (embryonal Fyn-associated substrate)
- KIT (KIT proto-oncogene, receptor tyrosine kinase)
- MYC (MYC proto-oncogene, bHLH transcription factor)
- NGB (neuroglobin)
- NODAL (nodal growth differentiation factor)
- OSCAR (osteoclast associated Ig-like receptor)
- POMC (proopiomelanocortin)
- PRDM13 (PR/SET domain 13)
- PRL (prolactin)
- RAB18 (RAB18, member RAS oncogene family)
- RET (ret proto-oncogene)
- STS (steroid sulfatase)
- TGFB1 (transforming growth factor beta 1)
- VCP (valosin containing protein)
- VIP (vasoactive intestinal peptide)

Gene set: Nasopharyngeal cancer childhood
